# pole cell formation (GO:0007279)

Organism: Drosophila melanogaster
Source: FlyEnrichr library GO Biological Process GeneRIF Predicted zscore
Set type: genes predicted for the term from their co-expression with genes already linked to it

Genes (85):
Acf, Ada2b, ADD1, ago, alphaTub67C, bam, BicD, Blm, Brca2, cal1, Cenp-C, CG6927, Chd1, chif, chm, CoRest, Cp190, Cul1, CycA, CycE, dco, Drep2, Duox, dup, E(bx),
elg1, Etl1, fs(1)M3, fs(1)N, Fs(2)Ket, G9a, Girdin, Grip71, Grip84, grp, gwl, hang, hb, hop, Hsf, Jarid2, Kdm5, Larp7, lok, lola, mbt, Mcm10, Mcm2, Mi-2, mod(mdg4),
msl-1, Mgtor, mu2, mus101, Nbr, nito, Nop60B, Nup358, otu, ovo, PolD1, polybromo, Ptp69D, Pxt, Ranbp21, raptor, rdx, retn, rig, Sas-4, Set8, Sfmbt, smg, SoYb, spd-2,
spn-E, srl, Top1, Top2, tor, TppII, tral, Tudor-SN, wisp, yem
